microRNA set: TROVE2
Species: Homo sapiens
Database: miEAA, NPInter mature

microRNAs (110):
hsa-miR-1227-3p, hsa-miR-216a-3p, hsa-miR-532-3p, hsa-miR-3163, hsa-miR-320b, hsa-miR-1255b-5p, hsa-miR-455-3p, hsa-miR-543, hsa-miR-501-3p, hsa-miR-224-3p, hsa-miR-320d, hsa-miR-132-3p, hsa-miR-210-3p, hsa-miR-27b-3p, hsa-miR-1255a, hsa-miR-410-3p, hsa-miR-411-3p, hsa-miR-376a-3p, hsa-miR-4313, hsa-miR-512-3p, hsa-miR-376c-3p, hsa-miR-424-3p, hsa-miR-205-3p, hsa-miR-584-5p, hsa-miR-548o-3p,
hsa-miR-485-3p, hsa-miR-655-3p, hsa-miR-548p, hsa-miR-7-2-3p, hsa-miR-301b-3p, hsa-miR-448, hsa-miR-759, hsa-miR-892b, hsa-miR-1257, hsa-miR-1279, hsa-miR-320c, hsa-miR-143-3p, hsa-miR-342-3p, hsa-miR-4256, hsa-miR-320a-3p, hsa-miR-150-3p, hsa-miR-513a-3p, hsa-miR-499a-3p, hsa-miR-4280, hsa-miR-548n, hsa-miR-130a-3p, hsa-miR-3681-3p, hsa-miR-153-3p, hsa-miR-3118, hsa-miR-601,
hsa-miR-299-3p, hsa-miR-548t-5p, hsa-miR-648, hsa-miR-495-3p, hsa-miR-1283, hsa-miR-4277, hsa-miR-4295, hsa-miR-187-3p, hsa-miR-323a-3p, hsa-miR-1263, hsa-miR-561-3p, hsa-miR-379-3p, hsa-miR-496, hsa-miR-130b-3p, hsa-miR-3121-3p, hsa-miR-502-3p, hsa-miR-96-3p, hsa-miR-128-3p, hsa-miR-29a-3p, hsa-miR-3133, hsa-miR-582-3p, hsa-miR-381-3p, hsa-miR-134-5p, hsa-miR-181a-3p, hsa-miR-212-3p,
hsa-miR-384, hsa-miR-449b-3p, hsa-miR-616-3p, hsa-miR-570-3p, hsa-miR-9-3p, hsa-miR-1271-5p, hsa-miR-105-3p, hsa-miR-27a-3p, hsa-miR-3157-5p, hsa-miR-600, hsa-miR-490-3p, hsa-miR-301a-3p, hsa-miR-454-3p, hsa-miR-493-3p, hsa-miR-369-3p, hsa-miR-3125, hsa-miR-26a-1-3p, hsa-miR-664a-3p, hsa-miR-888-3p, hsa-miR-300, hsa-miR-330-3p, hsa-miR-200b-3p, hsa-miR-200c-3p, hsa-miR-373-3p, hsa-miR-7-1-3p,
hsa-miR-517b-3p, hsa-miR-4316, hsa-miR-26a-2-3p, hsa-miR-2054, hsa-miR-345-5p, hsa-miR-524-3p, hsa-miR-3666, hsa-miR-429, hsa-miR-377-3p, hsa-miR-376b-3p
